ZNF333 (zinc finger protein 333)
Homo sapiens, ChEA3 tissue library, lung

Content: genes co-expressed with the factor in samples of this tissue

Co-expressed genes (300):
PGBD4, TRIM72, ZNF268, SCUBE1, SULT1A1, EFR3B, KLLN, LRRC37A, MTHFD2P1, GPLD1, CNR2, RP5-994D16.11, BCDIN3D, HMGN1P14, KCNJ3, DPP6, RP11-113I24.1, GPATCH2, DCUN1D3, LLNLF-187D8.1, GPR85, ZNF578, SUZ12P1, PCDHB1, FBXL17,
FGF18, ZNF652, SLC30A7, ZSWIM1, FGF8, RP11-43P5.1, MYOG, CELF4, CPEB1, SLC4A1, KIAA1210, GPR35, ANKS1B, GRM3, RP11-93O17.2, TNFRSF13C, TRIM41, PDE11A, PTGIR, DR1, ZNF546, ACVR2A, SYT14, ERCC4, PDGFA,
TTC39C, PPARA, EMX2, FAM110B, SERAC1, RP11-354K4.1, ZNF100, USF1, TOX4, U2AF1L4, RSRC1, PCNX2, MARVELD3, CNKSR2, FMR1, ARID3A, DAW1, ZNF570, RP11-473P24.2, FAM234B, TIMM50, BAG4, ICA1L, CYCSP35, TIAL1,
FBXO48, ACVR2B, PPM1N, SDC3, AC073055.2, CCNC, ZNF66, PAX5, AC000367.1, CTD-2369P2.10, RPGRIP1, ENPP1, ZNF527, PPIL6, SLC26A4, RP11-334E6.2, RNASEH2B, SLC2A4, SLC25A48, AMER3, PAK3, WNT3, ZNF70, RP11-503N18.5, RHD,
AC091493.1, FADS3, ZNF483, FAM76A, CHST5, KLHL30, DNASE1, BTBD9, CACNG2, RP11-451G4.2, GRIN2A, AP1M1, MDGA2, MOGAT3, SPATA17, NR6A1, TRPM4, ADNP, PRCP, AC083899.1, SLC60A2P1, SENP2, KXD1, HAUS5, RPS3AP46,
CDKL1, PRLHR, NTNG1, KCNMB1, MIA2, ABC7-42418200C9.1, ZNF26, ZDHHC15, OSBPL6, DPF3, TCEANC2, C10orf67, GPALPP1, SFI1, MON1B, CADPS, ALG14, PCDHGB6, USP49, PCDH9, AL513523.1, AL513523.2, BROX, DAAM1, COL19A1,
ANKS4B, GCM1, CRPPA, ZNF284, NMD3, CACNA1A, MIGA1, NKX3-1, SRGAP2B, ZNF778, ANKRD13D, MYH7B, SLC25A45, ZNF320, TRIM38, INTS6, GDPGP1, UBTFL9, ZNF280B, RNF150, LGI1, C3orf70, PLEKHA3, PIAS2, BPNT1,
KANK1, SHOX, CTSLP2, ADH6, SLC17A8, SPATA4, KIN, TCEANC, PRKN, NEUROD1, RAD52, CELF5, AHDC1, PIGX, SLITRK5, RAD51C, RAB2B, NOX4, RBM22P2, COMMD4, CAMK2B, ZNHIT1, SPMIP5, WIPF3, NPFFR1,
ZNF891, NLGN3, TIPE1, ELAVL3, RSKR, ARIH1, OPRK1, RALYL, LPIN3, CACNA1E, PARD6B, RP4-569D19.5, BAP1, LRRC4C, THRB, STXBP4, CSF2RA, TRIM45, SEPTIN14, ATP7A, KLF2P4, DENND4A, ZNF414, RP11-484L7.1, SEC63P2,
MYO9A, PLCE1, ZNF286B, XKR4, FGF12, SLC3A1, KBTBD7, FAM184B, LYPD4, DCLRE1C, PLD5, NHLRC2, METTL16, RBM23, CCNDBP1, PCDHGA10, EBF1, MS4A2, MARVELD2, PDZD7, PCSK6, CT55, SSH1, NKAP, ZNF506,
RAB30, FEM1A, SLC36A2, ARHGAP44, NIFKP4, SLITRK1, RREB1, RBFOX3, GPR83, RPLP0P2, HNRNPA1P54, TRIM59, CICP27, CNGB1, TTC7B, GCNT4, ACSF3, STK31, GABBR2, KAT7, OR5H1, EFCAB11, RPS2P45, CEP41, ZNF557,
NUGGC, ATP1B2, NEK8, MEMO1, SRCIN1, RND2, ZNG1E, HSP90AB7P, ZBTB20, RAD54L2, DNAL1, ME2, YIPF4, TNRC6B, ZNF969P, MIR1915HG, FOXP2, SPATA31D5P, MIMS1, ST8SIA1, ZNF200, PER2, SHROOM1, RRN3P3, H2BC26
